Organism: Canis lupus familiaris
Source: Gene Ontology annotations
Aspect: molecular function
Evidence codes: IBA biological aspect of ancestor; IEA electronic annotation

Genes annotated directly (4):
- MSRB3 (methionine sulfoxide reductase B3): enables, IEA
- DNAJC10 (DnaJ heat shock protein family (Hsp40) member C10): enables, IBA; IEA
- IFI30 (IFI30 lysosomal thiol reductase): enables, IEA
- MSRB2 (methionine sulfoxide reductase B2): enables, IEA

Further genes annotated to more specific terms (4):
- MSRB1 (methionine sulfoxide reductase B1)
- MSRA (methionine sulfoxide reductase A)
- LOC119868760 (thioredoxin domain-containing protein 12-like)
- CLIC3 (chloride intracellular channel 3)

GO term: oxidoreductase activity, acting on a sulfur group of donors, disulfide as acceptor
Catalysis of an oxidation-reduction (redox) reaction in which a sulfur-containing group acts as a hydrogen or electron donor and reduces disulfide.
Identifier: GO:0016671
Synonyms: oxidoreductase activity, acting on sulphur group of donors, disulphide as acceptor
Parent terms: is a oxidoreductase activity, acting on a sulfur group of donors
Child terms with annotated genes: peptide-methionine (S)-S-oxide reductase activity (1); protein-disulfide reductase (glutathione) activity (3); peptide-methionine (R)-S-oxide reductase activity (3); L-methionine (S)-S-oxide reductase activity (1); L-methionine (R)-S-oxide reductase activity (3)
